Transcription factor: Thrb (thyroid hormone receptor beta)
Species: Rattus norvegicus
Database: TFLink, small-scale evidence

Targets (1):
- Myh6 (myosin heavy chain 6)
